Gene list: MCU
Species: Homo sapiens
Database: Harmonizome dataset Pathway Commons Protein-Protein Interactions
Description: mitochondrial calcium uniporter. This gene encodes a calcium transporter that localizes to the mitochondrial inner membrane. The encoded protein interacts with mitochondrial calcium uptake 1. Alternative splicing results in multiple transcript variants. [provided by RefSeq, Jul 2012] (NCBI Entrez Gene Database, 90550)
Link: http://www.ncbi.nlm.nih.gov/gene/90550
Set type: interacting protein
Association: protein-protein associations from low-throughput or high-throughput protein-protein interaction data
Measurement: association by data aggregation

Genes (226):
AARS2, AASS, ABCB7, ABCC1, ACAD9, ACADVL, ACOT9, AFG3L2, AGK, AIFM1, ALDH18A1, ALDH1B1, ALDH1L2, ALDH2, AP2M1, ATAD3A, ATAD3B, ATP5F1A, ATP5F1B, ATP5F1C, ATP5MG, ATP5PB, ATP5PD, C1QBP, CHCHD1,
CLPX, COQ8A, COX4I1, CPT2, DAP3, DBT, DDX28, DHX30, DLD, DNAJA3, ECH1, ECI1, ELAVL1, ERAL1, ERLIN2, ETFA, FARS2, FASTKD1, FASTKD2, FLAD1, GADD45GIP1, GLDC, GLUD1, GRPEL1, GRSF1,
GTPBP10, HADHA, HARS2, HDHD5, HK1, HNRNPDL, HSD17B10, HSPA1B, HSPA9, HSPD1, IGF2BP2, IMMT, ISCA1, KARS1, LETM1, LONP1, LRPPRC, MALSU1, MCAT, MCCC2, ME2, METTL17, MICU1, MMAB, MMUT,
MOV10, MRM1, MRM3, MRPL1, MRPL10, MRPL11, MRPL12, MRPL13, MRPL14, MRPL15, MRPL16, MRPL17, MRPL18, MRPL19, MRPL2, MRPL20, MRPL21, MRPL22, MRPL24, MRPL27, MRPL28, MRPL3, MRPL32, MRPL37, MRPL39,
MRPL4, MRPL40, MRPL41, MRPL43, MRPL44, MRPL46, MRPL47, MRPL48, MRPL49, MRPL50, MRPL51, MRPL54, MRPL55, MRPL58, MRPL9, MRPS10, MRPS11, MRPS14, MRPS15, MRPS16, MRPS17, MRPS18A, MRPS18B, MRPS2, MRPS21,
MRPS22, MRPS23, MRPS24, MRPS25, MRPS26, MRPS27, MRPS28, MRPS30, MRPS31, MRPS34, MRPS35, MRPS5, MRPS6, MRPS7, MRPS9, MRRF, MTG1, MTIF2, MTPAP, MTRES1, NDUFA13, NDUFA9, NDUFAF3, NDUFS1, NDUFS2,
NDUFS3, NDUFS8, NDUFV1, NGRN, NIPSNAP1, NME4, NOA1, NSUN4, OAT, OXA1L, PARS2, PCCB, PDK3, PGAM5, PHB1, PHB2, PMPCA, PMPCB, PNPT1, POLDIP2, POLRMT, PRDX4, PRDX5, PRORP, PTCD1,
PTCD3, PUS1, PUSL1, PYCR2, RARS2, RBFA, RCC1L, RPUSD3, RPUSD4, SARS2, SDHA, SFXN1, SHMT2, SLC1A5, SLC25A1, SLC25A10, SLC25A11, SLC25A12, SLC25A13, SLC25A18, SLC25A3, SLC25A4, SLC25A5, SLC25A6, SLC38A2,
SLIRP, SSBP1, STOML2, SUCLA2, SUPV3L1, TARS2, TEFM, TFAM, TFB1M, THNSL1, TIMM21, TMLHE, TOP1, TRMT10C, TRUB2, TUFM, TWNK, UBC, UQCRC1, UQCRC2, UQCRFS1, VARS2, VDAC1, VDAC3, YARS2,
YME1L1
